Organism: Homo sapiens
Source: Harmonizome dataset Pathway Commons Protein-Protein Interactions
Set type: interacting protein
Association: protein-protein associations from low-throughput or high-throughput protein-protein interaction data
Measurement: association by data aggregation

Genes (6):
ATXN1 CEP164 DYSF NPHP1 UNC119 UNC119B

Gene set: NPHP3
nephronophthisis 3 (adolescent). This gene encodes a protein containing a coiled-coil (CC) domain, a tubulin-tyrosine ligase (TTL) domain, and a tetratrico peptide repeat (TPR) domain. The encoded protein interacts with nephrocystin, it is required for normal ciliary development, and it functions in renal tubular development. Mutations in this gene are associated with nephronophthisis type 3, and also with renal-hepatic-pancreatic dysplasia, and Meckel syndrome type 7. Naturally occurring read-through transcripts exist between this gene and the downstream ACAD11 (acyl-CoA dehydrogenase family, member 11) gene. [provided by RefSeq, Feb 2011] (NCBI Entrez Gene Database, 27031)
Link: http://www.ncbi.nlm.nih.gov/gene/27031
